epiphyseal bar
Danio rerio, ZFIN single-gene phenotypes, by affected structure or process

Bilaterally paired medial bar of cartilage formed at midorbit through medial chondrification from triangles of cartilage that later form the junction of the taeniae marginales anterior, taeniae marginales posterior and the epiphyseal bar.

Identifier: ZFA:0001502
Parent terms: is a chondrocranium cartilage; part of neurocranium
Aspect: zebrafish anatomy

Genes whose perturbation gives this phenotype (1):
- sp7 (Sp7 transcription factor): (increased width) sp7<hu2790/hu2790>; zf195Tg ZDB-PUB-160320-10
